GO term: secretory granule
Species: Danio rerio
Database: Gene Ontology annotations
Description: A small subcellular vesicle, surrounded by a membrane, that is formed from the Golgi apparatus and contains a highly concentrated protein destined for secretion. Secretory granules move towards the periphery of the cell and upon stimulation, their membranes fuse with the cell membrane, and their protein load is exteriorized. Processing of the contained protein may take place in secretory granules.
Identifier: GO:0030141
Parent terms: is a secretory vesicle; part of endomembrane system
Child terms with annotated genes: acrosomal vesicle (10); secretory granule membrane (21); dense core granule (9); insulin-responsive compartment (3); secretory granule lumen (1); chromaffin granule (10); zymogen granule (3); cortical granule (6); mucin granule (1)
Aspect: cellular component
Evidence codes: IBA biological aspect of ancestor; IDA direct assay; IEA electronic annotation

Genes annotated directly (1):
- scube2 (signal peptide, CUB domain, EGF-like 2): located in, IDA PMID:15753045

Genes annotated directly: is active in, IBA (8):
- rab11fip5b (RAB11 family interacting protein 5b (class I))
- gall (galanin-like)
- oxt (oxytocin)
- trh (thyrotropin-releasing hormone)
- gal (galanin and GMAP prepropeptide)
- rab11fip5a (RAB11 family interacting protein 5a (class I))
- stxbp1a (syntaxin binding protein 1a)
- snapin (SNAP associated protein)

Genes annotated directly: is active in, IBA | located in, IEA (4):
- chgb (chromogranin B)
- ptprn2 (protein tyrosine phosphatase receptor type N2)
- ptprna (protein tyrosine phosphatase receptor type Na)
- ptprnb (protein tyrosine phosphatase receptor type Nb)

Genes annotated directly: located in, IEA (8):
rab3da, rab3b, rab3db, chga, scg2a, slc17a9a, scg2b, scg5

Further genes annotated to more specific terms (41):
anxa4, calr, calr3b, ccdc136b, cep131, cyb561, dnajc5ab, enkur, hexb, hyal3, ift20, iqub, itpr2, izumo1, lrguk, moxd1, moxd1l, myh9a, myh9b, npy, penka, rab13, rab4a, rab4b, scg3,
si:ch73-234b20.5, slc30a2, slc30a5, slmapb, spaca6, spx, stau1, sycn.1, syt13, syt1a, syt2a, syt2b, syt5a, syt5b, syt8, syt9a
